Organism: Caenorhabditis elegans
Source: Gene Ontology annotations
Aspect: biological process
Evidence codes: IMP mutant phenotype

Genes annotated directly (1):
- npp-20 (Protein SEC13 homolog): involved in, IMP PMID:12937276

GO term: positive regulation of division septum assembly
Any process that increases the frequency, rate or extent of division septum formation. division septum formation is the assembly and arrangement of a septum that spans the plasma membrane interface between progeny cells following cytokinesis.
Identifier: GO:0010973
Synonyms: positive regulation of division septum formation; positive regulation of division septum formation involved in cell cycle cytokinesis; upregulation of mitotic division septum assembly
Parent terms: is a regulation of division septum assembly; is a positive regulation of cell septum assembly
Regulates: positively regulates division septum assembly
